microRNA set: Sh3glb1
Species: Mus musculus
Database: miEAA, miRTarBase mature

microRNAs (1):
mmu-miR-425-5p
